# sensory ataxic neuropathy, dysarthria, and ophthalmoparesis

Organism: Xenopus tropicalis
Source: Alliance of Genome Resources disease annotations
Evidence codes: IEA electronic annotation

A mitochondrial metabolism disease characterized by mitochondrial dysfunction resulting in adult onset of sensory ataxic neuropathy, dysarthria, and progressive external ophthalmoparesis that has material basis in homozygous or compound heterozygous mutation in POLG on 15q26.1.

Associated genes (1):
- polg (polymerase (DNA) gamma, catalytic subunit): implicated via orthology, IEA based on POLG (Hsa)

Identifier: DOID:0111276
Synonyms: ataxia neuropathy spectrum; ATAXIA NEUROPATHY SPECTRUM DISORDERS; autosomal recessive sensory ataxic neuropathy with mitochondrial DNA deletions; EPM5; MIRAS; mitochondrial recessive ataxia syndrome
Parent terms: is a autosomal recessive disease; is a motor peripheral neuropathy; is a ophthalmoplegia; is a mitochondrial metabolism disease; is a progressive myoclonus epilepsy; is a Dysarthria
